Gene set: DNA Replication in DNA Machinery
Species: Homo sapiens
Database: Enrichr library Elsevier Pathway Collection
Set type: genes taking part in a curated pathway
Resource: http://www.transgene.ru/disease-pathways/

Genes (15):
CDC45, CDC6, CDC7, CDT1, CIZ1, DBF4, DNA2, ERH, FEN1, GMNN, KAT7, PCNA, POLA1, POLE, WDHD1
